Transcription factor: lin-9 (Protein lin-9)
Species: Caenorhabditis elegans
Database: TFLink, small- and large-scale evidence

Targets (1939):
piga-1, daf-31, lron-10, ima-2, gob-1, rnp-2, dcap-1, sqv-6, set-26, madf-2, ric-8, math-33, nuo-1, tcab-1, pak-2, ced-10, Y73E7A.6, rpn-1, gpa-16, slc-30A5, ehs-1, cit-1.1, let-630, taf-6.1, ctf-4,
rme-8, gyf-1, blos-4, ckb-4, cyn-1, smg-2, asg-1, set-21, fbxb-58, pph-4.2, srr-10, athp-1, nkat-3, atp-4, ints-5, puf-12, nefr-1, lin-38, cyl-1, erfa-1, syf-2, chaf-1, nuaf-1, daf-18, hpo-2,
mrps-15, egg-3, nyn-1, hsp-90, unc-16, col-38, rrsr-1, pro-1, eif-2Bgamma, col-2, ska-1, eef-1G, snu-66, str-225, eea-1, ceh-92, rpl-29, eftu-2, eri-7, rpl-30, pigm-1, usip-1, npp-19, rpb-11, atg-16.2,
map-1, selt-1.1, tfg-1, ints-1, tol-1, uggt-1, cyb-1, mev-1, lin-53, dpl-1, enpl-1, pals-27, ztf-28, rpl-36A, cas-1, ric-19, marb-1, evl-18, mei-1, rfc-1, hmg-11, calu-2, npp-1, dnc-2, ztf-17,
cyn-8, trpp-10, eif-3.I, rpt-5, nsf-1, aly-2, anmt-1, wdfy-2, ppfr-2, gst-43, cox-4, akir-1, tmed-1, wah-1, tos-1, tin-13, memb-2, lin-9, snpc-1.2, fbxa-24, qars-1, rplp-0, chk-1, bckd-1A, set-3,
amx-3, maa-1, tiar-1, emb-5, cct-5, hsp-16.41, bbs-9, kel-3, tbc-9, act-2, mcm-3, ceclc-5, haf-2, rbm-7, tkt-1, srx-93, rad-54.L, hsp-6, zipt-11, ilkp-1, snx-13, cap-1, gon-4, exo-3, emc-2,
zoo-1, nog-1, spat-1, cpf-2, npp-11, bli-6, chmp-7, mrpl-12, hira-1, spd-1, aipl-1, fbxa-145, srg-36, tat-3, cdt-1, bath-43, trcs-1, dnj-9, rei-1, mpz-1, cpsf-4, hyl-1, mcd-1, atl-1, dsb-1,
tofu-7, gyg-2, knl-3, exos-9, uba-2, bath-36, nifk-1, imp-2, lin-52, dhhc-7, mus-81, rad-50, hmgs-1, mai-2, cogc-8, pro-3, sin-3, cku-80, pri-2, rft-2, lsd-1, pstk-1, meg-3, sly-1, pqn-59,
sup-46, spcs-2, mif-1, tofu-5, rsa-2, kbp-3, rpl-6, scc-2, aco-2, coa-5, dao-5, glb-14, irk-3, drh-1, slc-25A32, fbxa-3, manf-1, pes-5, ile-1, let-504, spe-39, npp-5, mcm-2, hrpk-1, cdk-2,
let-49, mppb-1, eif-1.A, nas-36, pash-1, sftb-2, pig-1, cav-2, nfi-1, cic-1, dlst-1, ran-1, gln-5, nhr-184, fubl-1, dohh-1, ctf-8, nprt-1, rpt-3, wdr-46, sel-1, cgh-1, nspc-17, atg-18, mbf-1,
dhs-13, ubc-3, unc-112, pqn-27, swsn-9, mage-1, abcf-3, ran-5, mafr-1, ahsa-1, acl-1, zwl-1, bath-38, vhp-1, sws-1, pars-2, arp-1, vha-19, cebp-2, nmat-2, hyls-1, mrpl-1, upp-1, ctr-9, ubql-1,
cdk-11.2, wht-3, ddx-19, rps-19, dli-1, exos-2, rps-15, snpn-1, him-1, sds-22, cct-3, eas-1, rpt-6, ndc-80, ant-1.1, lin-35, hasp-1, nep-26, rpl-7A, ssup-72, rps-29, car-1, umps-1, chat-1, uvs-1,
rfp-1, spe-41, ccnk-1, cerk-1, sec-61.G, ceh-99, gcy-8, ile-2, wapl-1, dad-1, dnc-3, xpb-1, immp-1, daf-10, sel-10, gsp-2, pde-2, cki-2, scc-3, rfl-1, mccc-1, par-3, pgk-1, ubc-9, madf-8,
ubc-19, cox-14, eif-2beta, aka-1, rpn-7, uso-1, pisy-1, gmn-1, cec-5, thoc-7, ints-6, nsun-4, sup-36, ooc-5, lin-61, rnp-6, pola-1, ent-2, vps-39, asg-2, daf-15, ins-21, ldp-1, csn-3, snr-4,
copz-1, cct-7, fli-1, gck-1, psf-3, prmt-9, npp-15, dscc-1, rpoa-1, fbxa-184, eor-1, his-72, hpo-29, dyf-3, mdf-1, szy-4, strl-1, snr-1, ama-1, stip-1, vps-15, perm-3, haf-4, tofu-2, snfc-5,
ima-3, sar-1, str-90, smc-3, rsp-1, ztf-3, cwc-15, ppfr-4, ivph-3, mdt-6, acc-4, sqd-1, fipp-1, zhit-1, cox-11, ceh-38, klp-16, vnut-1, eri-3, crt-1, chd-3, rpl-9, timm-23, iffb-1, lin-36,
lmtr-3, fahd-1, imb-1, stt-3, rsp-6, set-1, lsm-3, npp-8, swd-2.2, cmd-1, ska-3, gsr-1, dhhc-4, cosa-1, ave-1, tlf-1, prx-19, fcd-2, mes-2, sec-3, cyn-11, cdc-14, nol-6, sqv-4, cpg-2,
unc-45, pfs-2, let-391, exoc-8, cct-8, lin-3, mlh-1, cyc-1, vha-1, mrps-16, snpc-4, mpz-5, csn-2, cpb-3, wdr-20, rpl-3, cids-2, pri-1, sucl-2, dnj-26, zig-11, mrpl-2, eif-6, cyn-12, gsa-1,
erfa-3, nxf-1, dpff-1, smo-1, jtr-1, lin-5, mrps-35, bcl-7, usp-3, hcp-3, fbxa-11, sas-7, mib-1, btf-1, rpl-35A, dnj-22, mel-28, hgrs-1, chin-1, cyp-25A4, tcer-1, spg-7, atg-3, nduf-2.2, kin-10,
cest-5.1, tag-272, egrh-2, nlp-4, psf-2, hsr-9, tat-4, eif-3.C, lin-25, taf-10, ulp-2, bath-5, wip-1, lit-1, bath-41, fkb-1, nol-10, ife-5, rps-17, prp-17, fars-1, hpo-12, rsp-5, eif-1, polk-1,
snr-2, rpac-19, egl-30, sams-3, ppm-1.G, snr-6, pcn-1, cope-1, sumv-1, his-2, pas-3, tsn-1, nst-1, dhc-1, aspm-1, hip-1, ugt-12, set-9, tufm-2, zen-4, pqn-51, mel-32, dcr-1, pqbp-1.1, rad-51,
his-3, cdc-25.2, ostd-1, vps-60, usp-14, rpl-14, algn-10, ucr-1, ace-4, mel-46, smn-1, spr-2, rpn-5, rha-1, rpl-24, mrpl-19, lin-23, lem-2, cye-1, klp-7, tag-342, mcm-5, snb-1, impt-1, nos-3,
xpa-1, mrt-2, tba-2, ekl-1, rib-2, rps-3, fog-1, acl-6, oac-36, copa-1, dkf-2, eef-1B.2, rgr-1, rab-1, mask-1, acin-1, klp-15, uev-1, prp-6, sam-4, atp-2, ubc-12, cdl-1, ugt-64, rrf-2,
tbb-1, ung-1, ego-2, dsh-2, cit-1.2, cav-1, lem-3, ced-2, fbxc-23, dpf-3, brd-1, phip-1, acdh-3, sec-61.B, rpoa-12, npp-9, msh-2, taf-11.3, eef-1B.1, odr-4, app-1, aly-3, kin-4, gon-14, eif-2A,
pole-4, vha-8, lst-5, mrpl-55, thoc-5, cdc-25.1, ddi-1, cnk-1, sna-2, dcn-1, sir-2.1, lpd-2, rpsa-1, rsr-2, him-6, rsr-1, rpl-11.2, spat-2, xnp-1, try-5, tns-1, eri-5, emb-4, edc-4, snx-3,
ostf-4, gtsf-1, ints-4, prdh-1, rpb-12, enu-3.2, lin-12, skr-17, hcf-1, npp-18, cdk-5, idh-2, iff-2, trm-2A, pygl-1, ceh-100, vha-18, sec-31, csa-1, vps-35, rfc-2, apc-2, csc-1, klc-1, icd-1,
sri-5, skpt-1, coa-3, spn-4, suds-3, perm-5, calf-1, ints-9, cdk-8, uri-1, cdc-73, dyf-1, stc-1, mis-12, atm-1, nrde-3, swsn-3, rps-4, eef-1A.1, hcp-4, elpc-2, nduf-6, tofu-1, gpa-9, mtx-1,
tomm-40, mcm-4, hmg-1.2, tipn-1, ergi-3, fipr-17, cpr-6, hrpf-1, sod-2, slc-25A42, set-2, ari-1.4, czw-1, nol-56, ell-1, pas-7, nhr-48, cey-3, hgap-2, cpt-2, mak-2, pdi-3, nstp-10, unc-93, puf-9,
rmh-2, rfc-4, fbxc-44, vps-28, mix-1, nhr-142, ift-43, best-13, lex-1, npp-22, cogc-4, cec-8, mdt-22, haf-3, exos-4.1, pptr-1, parp-1, ech-2, let-858, cls-2, clpp-1, tag-353, cup-14, slrp-1, cdkr-3,
clp-8, sec-12, panl-3, helq-1, taf-4, abcf-1, mans-4, rbg-3, nhr-47, oxi-1, tost-1, jmjc-1, nubp-1, nkcc-1, rpn-13, fmo-5, vdac-1, clec-87, tag-322, abtm-1, rad-54.L2, tomm-20, cpn-3, hpo-40, fem-3,
tram-1, sut-1, unc-61, ymel-1, usp-48, dagl-2, zipt-7.2, nduf-7, epg-5, spd-2, pab-2, tent-5, rad-8, smc-4, atp-3, rpt-1, gcy-28, smg-8, spd-5, fzy-1, paqr-1, his-24, ran-3, tam-1, cul-5,
tmed-12, vha-16, srh-170, mrg-1, metl-6, vps-33.1, nra-2, hmg-4, ccm-3, romo-1, cfim-2, clic-1, cox-6A, hxk-3, mig-5, pfd-1, ufd-3, rde-2, smr-1, dhs-1, mcrs-1, dnj-23, ech-4, txdc-9, glh-2,
rbm-42, kle-2, fbxa-128, vps-4, nola-3, coh-1, tyms-1, mrps-17, sdz-1, mrps-23, nono-1, jmjd-1.2, ubxn-1, hcp-2, mett-10, ruvb-2, mrpl-15, tbc-14, erd-2.2, mrps-9, rack-1, jhdm-1, tsfm-1, mut-7, vps-20,
rpl-17, npr-30, nhr-66, hrpl-1, cap-2, rbm-3.2, gap-3, snpc-1.3, tbx-8, cey-4, hach-1, wee-1.3, mrpl-28, nbet-1, smgl-1, cah-1, attf-3, sld-2, clu-1, swsn-4, rpl-31, atf-4, grp-1, adpr-1, hda-1,
allo-1, tdp-1, maph-1.3, tap-1, clp-2, acs-19, bath-42, dna-2, saps-1, zhit-3, atx-2, pas-5, tag-51, teg-4, mog-3, aps-3, syf-1, dnj-29, lron-12, viln-1, sre-40, rgs-5, elo-1, sti-1, suf-1,
nop-1, cep-1, rsp-3, fau-1, krr-1, scc-1, lst-4, rpl-13, cdk-1, ppm-2, dhs-3, fncm-1, mam-2, pot-1, alh-1, tufm-1, rbd-1, paa-1, ril-2, metr-1, clec-140, rpn-3, snr-3, fbxa-67, rbx-1,
eif-2Bepsilon, gly-9, rrp-1, hrpr-1, gld-3, mec-6, ddp-1, ints-11, mif-3, agl-1, acl-2, usp-5, rps-25, supr-1, nstp-5, hpo-9, pqn-21, cox-6C, tofu-6, prp-8, tag-72, csn-1, npp-3, xpo-3, cox-5B,
cbp-1, fbxb-85, let-92, gut-2, ivns-1, ears-2, col-71, ucp-4, mat-1, rde-8, ddx-23, arx-6, cept-2, npp-7, metl-17, rga-4, zyg-1, rpl-23, piit-1, mrps-18C, lst-6, pafo-1, air-1, plc-4, rps-12,
mau-2, set-16, ehbp-1, vps-32.1, pbs-4, trm-1, rab-18, kbp-4, Y54G9A.7, eif-2gamma, alg-5, mzt-1, ect-2, mrpl-47, hda-6, natb-1, nhr-101, gei-4, hrpu-2, fce-2, tiar-2, eif-3.D, zyg-9, act-3, cogc-2,
vrk-1, gcna-1, arf-6, nep-18, unc-50, noca-1, tag-123, pro-2, adk-1, cyn-15, rps-15A, vha-13, evl-14, rbm-39, ttb-1, mdt-18, itsn-1, duo-1, ubh-4, snr-7, hum-2, pgam-5, rde-4, klp-19, trap-3,
zipt-1, trap-2, rpn-6.2, set-5, vps-24, chaf-2, gpr-1, bmk-1, tag-266, rbm-12, chch-3, cars-1, sdc-3, ubr-4, pcyt-2.1, psf-1, hop-1, abce-1, ire-1, mrpl-45, rpl-35, lbp-4, eri-6, baf-1, riok-2,
nath-10, mesp-1, cpsf-1, xpo-1, ncbp-2, pbrm-1, fbxb-88, cls-3, eif-3.J, xrep-4, rha-2, toc-1, rpoa-2, abhd-11.2, ral-1, tag-281, moag-4, apg-1, lin-49, rpl-41.2, fkb-2, efr-3, frl-1, xbp-1, memi-2,
acs-1, let-418, rod-1, clh-5, atad-3, orc-3, sas-4, memb-1, rad-23, grd-6, dnsn-1, mrck-1, nurf-1, cJTB-like, vps-26, ppm-1.D, utp-20, rps-10, rnp-5, ntl-11, swsn-6, rheb-1, gkow-1, gex-3, cyk-7,
spas-1, gln-6, srd-4, rab-5, rps-3A, swsn-2.2, sel-5, copg-1, mcm-6, nemp-1, copd-1, aip-1, crh-2, cri-3, npp-16, let-711, wdr-60, npp-13, mdt-26, pus-1, cdc-7, sod-1, orc-4, mff-2, ech-5,
hsd-2, pop-1, gbas-1, attf-2, abhd-12, srv-21, dut-1, ucr-2.2, ani-1, alg-2, daz-1, nasp-2, wdr-5.3, cct-6, pigb-1, hmg-12, serp-1.1, tag-30, let-716, cccp-1, gdh-1, rpl-10L, lmtr-5, mtss-1, rbm-3.1,
sup-35, abcf-2, heri-1, sdhb-1, ndx-6, npp-20, rps-26, rde-3, ssb-1, thoc-3, aman-2, dhod-1, nceh-1, lin-13, fezf-1, btb-4, polq-1, nduf-9, dnj-1, egg-5, disl-2, rer-1, rpl-5, rnf-1, lpd-9,
ubr-5, him-10, rnh-2, hsp-16.2, coh-3, fbxa-63, nra-4, kars-1, sym-3, lsm-7, htz-1, mics-1, hpo-32, vps-50, aagr-3, frg-1, rsl-24D1, tag-196, lsy-12, ruvb-1, dnj-12, rpb-4, arid-1, fan-1, angl-1,
alh-9, smu-2, prcc-1, erm-1, ints-3, asb-2, plk-1, figl-1, npp-6, exos-8, rpb-10, lpd-6, his-48, mdh-2, wrm-1, plp-1, src-1, mogs-1, attf-6, cra-1, chtl-1, did-2, isw-1, pqn-53, pqn-87,
prom-1, npp-14, lpd-7, cchl-1, arle-14, unc-103, rps-27A, pdi-6, atp-5, mex-1, ahcy-1, prp-31, mrs-2, gmeb-1, clsp-1, hinf-1, hrpa-1, hpo-8, hcp-6, act-1, ing-3, sgo-1, sop-3, lep-2, sars-2,
gck-2, mre-11, rsp-2, ced-5, mxl-2, ins-39, spo-11, pqn-20, dhs-2, arx-2, fbxa-197, ify-1, cey-2, lin-44, inx-22, polh-1, hmg-20, hst-2, clpf-1, tasp-1, mys-1, rcq-5, ints-2, natc-1, pfd-6,
acy-1, clec-104, glp-4, pptr-2, rae-1, dnj-27, rsp-7, rcor-1, mocs-1, imb-2, ribo-1, col-101, tag-340, his-4, acdh-13, nyn-2, bud-31, aars-2, ari-1.1, sftd-3, com-1, uaf-2, gtbp-1, gbf-1, egl-17,
mdt-19, mrpl-36, srg-53, tra-1, idhb-1, unc-59, sop-2, unc-85, erh-1, trr-1, mys-4, chn-1, rps-6, vig-1, rps-14, hid-1, unc-34, xnd-1, rps-28, pbs-7, nrde-2, islo-1, nhl-2, dxbp-1, cdc-48.2,
snap-1, lem-4, rmh-1, sel-9, npp-2, glr-6, imb-3, idh-1, rpl-36, gcp-2.1, mrpl-38, tag-77, top-2, pinn-1, crn-1, eel-1, epg-6, gla-3, agt-2, syp-1, gop-1, cmt-1, mans-3, lin-54, gpd-1,
pph-5, mrpl-44, sec-24.1, hpr-17, rpc-1, npp-21, rilp-1, prk-1, pfd-5, lin-28, rpl-26, fbxc-19, smg-1, lpd-3, spk-1, pdhk-2, emr-1, hrpf-2, let-754, riok-1, sur-2, prp-19, ifet-1, snpc-1.1, sas-6,
pen-2, syp-3, eif-3.G, cel-1, usp-39, sco-1, rpb-7, rpa-2, drp-1, fbxa-218, ndk-1, hil-2, cdt-2, vha-7, bra-2, cpg-8, mog-4, rpl-10a, erl-1, vab-10, air-2, ddx-17, pbs-3, spdl-1, mlc-5,
dhs-11, ero-1, Y74C10AM.1, btb-9, skn-1, rpl-39, rpl-28, frpr-14, gei-14, mut-15, efl-1, hat-1, cfim-1, rpb-2, rab-11.1, mppa-1, plrg-1, dcap-2, npp-23, capg-1, nasp-1, fbxc-33, ttll-4, crh-1, abhd-14,
cdc-6, ostb-1, ubc-18, ets-6, dog-1, rsa-1, dnj-15, stl-1, men-1, mtm-9, hsp-110, dnj-28, C51G7.5, sas-5, pals-22, drh-3, rpn-6.1, prmt-1, mep-1, atg-9, gars-1, golg-2, cdk-11.1, ran-4, rpl-15,
hil-4, him-17, dnj-11, hsp-60, bag-1, cyn-10, brc-1, mca-3, srh-16, nud-1, ppk-3, smc-5, rpia-1, gex-2, uba-5, vars-1, tag-267, ife-3, ppm-1.A, vha-10, mdt-1.2, ril-1, par-5, rpl-38, mdf-2,
pdr-1, hars-1, dlc-1, unc-40, icd-2, rpn-2, bub-1, sec-61.A, larp-1, rsp-8, cpi-2, nrde-4, eat-2, gmps-1, vha-14, fbxa-141, mtr-4, nhr-85, swp-1, emc-6, ani-3, fars-3, hex-3, math-1, adal-1,
mekk-3, rtcb-1, dld-1, abi-1, cuc-1, ned-8, rpl-8, clec-53, sre-18, agef-1, vrp-1, haf-6, mus-101, algn-6, ccdc-47, rpl-18, cox-5A, inf-1, ima-1, pbs-2, mcm-10, larp-5, smu-1, szy-20, cyc-2.1,
dis-3, eaf-1, ulp-3, rpl-7, cdgs-1, aakb-2, nsun-5, morc-1, rbm-5, fib-1, npp-24, rps-24, nhr-78, fld-1, such-1, rbm-25, hmgr-1, farl-11, teg-1, ctns-1, cdc-48.1, snf-6, fem-1, pdp-1, sid-1,
fbf-1, xpo-2, phb-1, bet-1, wht-7, hgap-1, ssl-1, nfyc-1, wve-1, act-4, vps-37, orc-5, rpn-9, gad-1, tbc-3, pas-1, tmed-10, cyb-3, frm-1, cdc-37, hpr-9, dnc-1, rps-20, cpf-1, mtch-1,
ftt-2, rnr-1, eri-6/7, cct-1, suco-1, micu-1, spt-16, cdk-9, ubc-6, eor-2, wdr-48, drap-1, mrrf-1, pif-1, kbp-1, mtpn-1, ufd-2, rbg-2, hut-1, sart-3, tag-52, phb-2, rab-7, emb-27, tsp-12,
sptf-3, dot-1.1, reps-1, rpl-37A, idhg-1, col-8, cyn-4, pir-1, npp-10, srh-36, chd-1, rpl-21, mrp-5, mdh-1, mcm-7, ekl-4, hrpu-1, gsy-1, vang-1, pcmd-1, lin-7, cnep-1, snpc-3.4, dpy-26, ubxn-6,
ztf-7, cor-1, mlcd-1, rps-18, eif-3.H, daf-41, tsen-34, stau-1, lsm-5, gfl-1, mpst-1, dnj-10, patr-1, ucr-2.1, hxk-2, ubc-20, cyk-3, rbmx-2, sip-1, usp-46, gly-7, smg-5, hst-1, tmed-4, cisd-3.2,
rde-12, sec-16A.1, cpb-1, sep-1, ift-139, unc-69, rpt-2, tir-1, ggtb-1, his-1, smgl-2, pcaf-1, nol-14, tim-1, daao-1, nars-1, chup-1, swsn-1, dnj-13, fust-1, nhx-8, phm-2, cogc-6, tre-1, mbtr-1,
adr-1, srpa-68, nrd-1, pab-1, cyn-3, skr-18, cash-1, exos-3, eif-2Bbeta, fzo-1, pqn-80, gfi-3, hpo-35, misc-1, mob-4, hsp-3, mboa-6, pqn-41, cox-10, fbxc-14, cox-7C, lea-1, sas-1, lsy-2, symk-1,
cct-2, msh-5, mpdu-1, icp-1, taf-12, phf-14, gcn-1, cct-4, his-73, ubl-5, crld-1, cec-3, dpy-30, bub-3, klp-18, prp-21, ttc-37, mrpl-49, rbpl-1, dph-2, rpl-18A, oxy-5, nmad-1, fbxa-43, mrpl-39,
cdk-12, fnta-1, fkb-7, enu-3.3, cyk-4, cup-5, dars-1, fubl-2, tsp-19, clec-196, rom-5, atg-4.1, cup-15, ncbp-1, simr-1, lnp-1, mrps-6, phf-10, rtfo-1, mrps-21, sys-1, anat-1, vamp-8, cdk-7, hsp-1,
atg9, cyp-31A5, strm-1, ethe-1, seip-1, ceh-89, pph-4.1, nit-1, madf-11, ubq-2, mrps-28, eri-12, ulp-5, kup-1, FKBP-2, set-17, ippk-1, atp-1, rpa-1, orc-1, hel-1, par-2, dnj-19, mes-6, sftb-1,
rnp-8, pos-1, wrb-1, epg-4, capg-2, fbxa-66, rpb-6, rps-5, ttc-7, snt-2, prpf-4, fbxa-26, glt-3, gpa-17, cec-4, dhhc-11, ceh-62, pole-1, pabp-2, apb-1, dus-2, mrpl-11, knl-1, taf-6.2, ifg-1,
magu-1, lgg-3, sec-22, fbxa-90, vha-9, ccar-1, elb-1, rpb-8, wago-4, vps-25, nsun-1, eif-3.E, maea-1, lin-46, npp-12, str-48, ptp-3, zip-4, rpl-22, metl-2, rpl-32, dvc-1, rps-27, flap-1, rde-10,
ubc-7, moa-2, ddx-15, mrpl-40, gen-1, aps-1, cul-3, sdc-1, lig-1, vps-51, ash-2, rpac-40, tbg-1, gss-1, SRP54, toe-2, sdhd-1, srpa-72, wwp-1, smc-6, rpt-4, rrf-3, rnr-2, rpl-19, ubxn-3,
nol-58, isy-1, sqv-3, slc-25A46, jmjd-4, egg-2, gei-6, ptp-1, mog-5, bmy-1, obr-4, ubxn-2, urm-1, tin-9.2, san-1, hus-1, sacm-1L, rps-2, pdhb-1, egg-1, rbx-2, pch-2, mrpl-16, ret-1, rsd-3,
nuo-6, hsp-4, pvf-1, cus-2, F45E12.5, pmp-3, rom-4, rpn-12, nmt-1, drr-2, par-1, rbm-28, eef-2, hpo-18, old-1, spr-1, snr-5, dcaf-1, exoc-7, emb-1, vab-1, cup-2, gcn-2, haf-1, lir-2,
zyg-11, rpl-12, enu-3.1, hlh-17, bir-1, spe-48, egl-45, gpr-2, ncap-1, mrps-7, skih-2, kin-14, isp-1, mek-5, nxt-1, rnf-121, acs-13, znf-207, zipt-9, grld-1, ceh-83, mrps-24, iff-1, sec-5, rec-1,
pde-12, pbs-1, lsy-13, mig-22, ipla-1, rps-21, ztf-18, taap-1, algn-13, dbt-1, rpn-11, algn-5, ceh-39, lin-15B, kbp-5, dlat-2, bir-2, cyn-7, gras-1, mct-6, ucr-2.3, gpap-1, ttc-4, rpl-4, vps-2,
rpn-8, bli-4, cyp-33C2, pid-3, tbck-1, eif-3.B, hcp-1, mrpl-37, cox-6B, pqn-70, txbp-3, tmem-107, pck-2, mes-4
